GO term: SRP-dependent cotranslational protein targeting to membrane, translocation
Species: Candida albicans SC5314
Database: Gene Ontology annotations
Description: The process during cotranslational membrane targeting wherein proteins move across a membrane. SRP and its receptor initiate the transfer of the nascent chain across the endoplasmic reticulum (ER) membrane; they then dissociate from the chain, which is transferred to a set of transmembrane proteins, collectively called the translocon. Once the nascent chain translocon complex is assembled, the elongating chain passes directly from the large ribosomal subunit into the centers of the translocon, a protein-lined channel within the membrane. The growing chain is never exposed to the cytosol and does not fold until it reaches the ER lumen.
Identifier: GO:0006616
Synonyms: SRP-dependent cotranslational membrane targeting, translocation; SRP-dependent cotranslational protein-membrane targeting, translocation; translocation during SRP-dependent cotranslational protein targeting to membrane
Parent terms: is a intracellular protein transmembrane transport; part of SRP-dependent cotranslational protein targeting to membrane
Aspect: biological process
Evidence codes: IBA biological aspect of ancestor; IGI genetic interaction; IMP mutant phenotype

Genes annotated directly (1):
- KAR2 (Hsp70 family ATPase): acts upstream of or within, IGI with SGD:S000003571 PMID:20886215; IMP PMID:20886215

Genes annotated directly: involved in, IBA (5):
- CAALFM_C403930CA (RNA-binding signal recognition particle subunit)
- CAALFM_CR01490CA (Arf family guanine nucleotide exchange factor)
- SEC61 (translocon subunit)
- SRP54 (RNA-binding signal recognition particle subunit)
- SSH1 (Ssh1p)
